embryonal carcinoma
Mus musculus, Alliance of Genome Resources disease annotations

An embryonal cancer that is a type of germ cell tumour that is located in the ovaries or located in the testes.

Identifier: DOID:3308
Synonyms: embryonal carcinomas; primary extragonadal embryonal carcinoma
Parent terms: is a carcinoma; is a embryonal cancer
Child terms with annotated genes: embryonal rhabdomyosarcoma (2)
Evidence codes: IEA electronic annotation

Associated genes (11):
- Afp (alpha fetoprotein): marker via orthology, IEA based on AFP (Hsa)
- Akp3 (alkaline phosphatase 3, intestine, not Mn requiring): implicated via orthology, IEA based on PHO8 (Sce)
- Alpi (alkaline phosphatase, intestinal): implicated via orthology, IEA based on PHO8 (Sce)
- Alpl (alkaline phosphatase, liver/bone/kidney): implicated via orthology, IEA based on PHO8 (Sce)
- Alppl2 (alkaline phosphatase, placental-like 2): implicated via orthology, IEA based on PHO8 (Sce)
- Ccna2 (cyclin A2): marker via orthology, IEA based on CCNA2 (Hsa)
- Chek2 (checkpoint kinase 2): marker via orthology, IEA based on CHEK2 (Hsa)
- Fgf8 (fibroblast growth factor 8): marker via orthology, IEA based on FGF8 (Hsa)
- Inha (inhibin alpha): marker via orthology, IEA based on INHA (Hsa)
- Pou5f1 (POU domain, class 5, transcription factor 1): marker via orthology, IEA based on POU5F1 (Hsa)
- Rb1 (RB transcriptional corepressor 1): marker via orthology, IEA based on RB1 (Hsa)

Further genes annotated to more specific terms (2):
- Dicer1 (dicer 1, ribonuclease type III)
- Slc67a1 (solute carrier family 67 member 1)
